Organism: Mus musculus
Source: Enrichr library MGI Mammalian Phenotype 2017
Set type: genes associated with a phenotype

Genes (10):
Adora1, Bloc1s6, Cav1, Cby1, Hmgn5, Kl, Lepr, Prx, Tnfrsf1a, Wwtr1

Gene set: MP:0002314 abnormal respiratory mechanics
